# Obesity, Morbid

Organism: Homo sapiens
Source: DisGeNET, all sources
Class: Disease or Syndrome

Score 0.3 or more (7):
LEP, LEPR, MC4R, BDNF, ADCY3, KCNMA1, KSR2

Score 0.1 to 0.3 (3):
PPARG ADIPOQ FTO

Score below 0.1, mostly text-mined (193):
CRP, POMC, SIM1, PCSK1, ADRB3, GAD2, AQP7, FAAH, TNF, SIRT1, AGRP, IL6, PPARA, UCP1, PNPLA3, AQP9, CD36, ACE, ESR1, FABP2, GH1, GNAS, GPT, INSR, LCN2,
LIPE, LPL, NFKB1, NPY, NPY2R, SERPINE1, PLG, PYY, UCP2, IRS2, NAMPT, PPARGC1A, TBC1D1, INSIG2, PACS1, CEP19, ACACB, ACHE, ACVR1, PLIN2, ADRB2, AMH, ANGPT1, ANGPT2, AQP4,
BAAT, BMP2, CCK, CD68, CLU, CNR1, CPT1B, NCAN, DPP4, DRD2, EDN1, ERBB2, ESR2, ETV3, FAT1, FDFT1, GCG, GGT1, GLP1R, GOT2, CXCR3, GPS2, GPX1, GRN, GSR,
GTF2H1, HIF1A, HMOX1, AGFG1, HSPD1, IGFBP3, IL4, IL6ST, INSRR, ITGAX, LAMB3, LBP, MC3R, MEST, MRC1, MT-CYB, MYC, NEUROD1, NFATC1, NFYA, GNE, NTS, NUCB2, OPRM1, CNTN3,
ENPP1, PFKFB3, PLIN1, PON1, PPARD, PPY, PRL, PTEN, BRD2, SCD, SFRP1, SHBG, SLC2A4, SPP1, STAT3, TBX1, TGFB1, TLR2, TNFRSF1B, TP53, UCP3, UGT1A, YWHAG, NCOA3, TKTL1,
RIPK1, RAB11A, APLN, SQSTM1, HAP1, GLP2R, GDF15, CARTPT, NCOR2, DCAF1, CEP350, MFN2, NR1H4, LRPPRC, ATP6AP2, KHDRBS1, RAI1, ARID5A, CEP43, MMD, NUP62, SH2B1, APPL1, CHTOP, FGF21,
IL22, DCTN4, HSPA14, BFAR, GHRL, MAGEL2, CISD1, ANGPTL8, CTNNBL1, SLC2A9, RETN, JCAD, HAMP, LMF1, DOCK5, MOGAT2, RUBCNL, SPX, ANGPTL6, RPAIN, MCHR2, TSLP, GGTLC1, MRAP2, ANIB1,
HT, PCSK9, NEGR1, SYPL2, MIR125A, MIR141, MIR144, MIR33A, PLF, MIR423, GGTLC5P, GGTLC3, GGT2P, GGTLC4P, LOC102724197, PACERR, LARP1BP2, RNU6-392P

UMLS: C0028756
